# Rxrb (retinoid X receptor beta)

Organism: Mus musculus
Source: DoRothEA, low-confidence levels D and E
Confidence scale: A (highest, curated) to E (lowest, predicted from motifs or co-expression)

Confidence D, positive mode of regulation (11):
Abcg1, Angptl4, Apoa5, Cbx4, Cpt1c, Cyp27a1, Gprc5a, Lrp1, Plin5, Slc27a1, Sorbs1
